Gene list: Chromosome 18 ring
Species: Homo sapiens
Database: Enrichr library Rare Diseases AutoRIF ARCHS4 Predictions
Set type: genes associated with a disease
Resource: https://amp.pharm.mssm.edu/geneshot/

Genes (200):
TBC1D32, GPATCH2, INO80C, MMS22L, CFAP97D1, RO60, MRPS23, CYP11A1, CEP152, GSG1, USP8, DDHD1, RP11-113I24.1, RPAP2, KCNMB1, ZNF414, ERCC4, BAG4, TMEM41B, HNRNPA1P54, NPIPB6, LYPD4, HTN1, ZNG1E, PIAS2,
ZFX, SLC30A7, ATRX, RP11-628J14.1, BMPR1B, TOR1AIP2, PHACTR2, ANKRD36BP2, BTBD7P1, LRRC37A3, RP11-38O23.4, REXO1L1P, DNAJB7, LCLAT1, MROH7, XRCC2, SMC3, DNAJC15, SPATA17, RP4-569D19.5, CEP43, PDGFA, KLLN, ADAMTSL3, CTB-134H23.2,
DCUN1D4, CCDC122, FOXP1, FLVCR1, HELB, PDS5B, ALG11, GTF2IP12, RP11-455G16.1, SENP5, MCM8, TBL1XR1, HELLS, TRMT5, ANP32E, TRIP11, ADNP, RP11-453N18.1, RP11-93O17.2, NUP50, SCAND2P, AP002962.1, RIF1, ZNF121, CYB5R4,
CCNC, ZNF397, BRCA2, ZNF99, MDM4, XPNPEP3, SPATA6L, KCNJ2, AC156455.2, SHPRH, TSLIG1, C18orf54, TMTC3, MIXL1, GTF2IP13, MARVELD2, RP11-526D8.7, CCDC169, FRK, MEIOC, NXNL2, TMEM191C, DCUN1D1, WNT3, EPB41L4A,
NEUROD2, RSRC2, SUGT1, RP11-307A17.2, FAM186A, PLEKHA3, SRSF3, CYP21A2, CYP17A1, BROX, NPIPB4, MTHFD2P1, ZNG1A, DNMT3A, ASB3, RP11-1023L17.2, RP11-536C10.3, DNASE1, CHD1, ATP1A4, G2E3, PRPF40A, FDX1, LSM12, BRWD1,
Z97634.3, TEX35, STAR, ZNF714, SMAD2, MARCKSL1P2, EIF4E, DCUN1D3, ZNF557, ALG14, ATXN3, ZNF100, RP11-10O17.1, STAG2, MIER1, DNTTIP2, GOLGA6L22, ZNF891, PCDHB1, SKIL, PARD6B, ZBTB8B, RGPD8, ASPA, LINC02898,
OLA1P3, ZNF26, CNTLN, ARHGAP28, GMFB, GOLGA6L6, THUMPD1, CPAP, DHX36, CRIPTO3, AGO3, CNNM2, CHST5, MCF2L2, RP11-124L9.2, CSNK1A1, MYLK3, PHC3, MPHOSPH9, NABP1, PPIAL4G, TEX9, GRAMD4P3, SCLY, GSTO2,
SENP2, MBD5, ZNF585B, CTD-2311M21.2, UBE2W, GOLGA6C, SHISA9, ARID2, PPARA, MRPL42, RPSAP48, GDPGP1, CENPE, BTBD19, DCP2, BCL10, IFT74, LRAT, ZNF66, STRN3, NAA15, RPS6KA6, TRIML2, CPEB1, GOLGA2P9
